Organism: Caenorhabditis elegans
Source: WormEnrichr library Phenotypes WormBase 2018
Set type: genes associated with a phenotype

Genes (24):
cdc-25.1 rec-8 rsa-2 apc-1 scc-3 gsp-1 mei-2 tac-1 H04D03.6 K06A5.2 klp-16 tra-1 air-2 gsp-2 cyp-31A2 klp-15 Y41C4A.7 ify-1 aspm-1 lig-4 pph-4.1 mei-1 nex-2 sep-1

Gene list: meiosis defective early emb WBPhenotype:0001041
